# phenotypic abnormality

Organism: Homo sapiens
Source: Harmonizome dataset GWASdb SNP-Phenotype Associations
Set type: phenotype
Association: gene-phenotype associations by manual GWAS curation
Measurement: genetic association by data aggregation from genome-wide association and other genetic association studies

A phenotypic abnormality. (Human Phenotype Ontology, HP_0000118)

Genes (1638):
PSORS1C1 LOC349160 RRP15 PTGFRN PLCL2 IGSF5 CELF4 CACNG1 LDB2 CHRM2 NRG3 LY6G6C TNXB TMEM51 TSBP1 TJP1 NRG1 BORCS8-MEF2B TKT HLA-DRA MSH5 HSPA1B PRDM10 NOTCH4 ITPR1
TAP2 SAMD12-AS1 HLA-DQB2 HLA-DQA2 PTPRN2 AKAP13 BTNL2 MIR3135B HLA-DQA1 PDE11A PRRC2A CSGALNACT1 BAG6 LOC100294145 TAP1 IL6R FMN2 PCDH15 HLA-DOB ACSL1 FLOT1 OCA2 FNDC3B TUBB HSPA1L
MUCL3 PSORS1C3 SKIC2 GPANK1 DACH1 GPSM3 FUT9 NPFFR2 GFOD1 UBR1 MYNN SPRED1 CLIC5 FCSK SBF2 RBFOX3 WDFY3 PNLIPRP3 SUCLG2 NPAS3 DAOA-AS1 PLSCR4 OR2M7 SGF29 ACAD11
DAB1 SCOC CHST11 PARVA HERC2 ETNK1 TERT TIAM1 KDM1A TBC1D15 WWOX MIPOL1 CDKN2B-AS1 WWC1 TOMM40 HSD17B2 ATG16L1 APOC1 CRACD MICAL2 LYRM4 EIF4H SPOCK1 LRRC34 IRF4
TENM4 OR11A1 CORO2A LRIG1 ESR1 LRRC31 BMPR1B WNT10A TBC1D32 STN1 C2 CA10 GLRB BTN3A2 SLC17A3 MSMO1 PXDNL MC1R GEMIN2 HLA-F-AS1 RSBN1 LINC00240 TRIM10 SPAG16 BTN2A1
TRIM31 LCT ERBB3 HLA-DPA1 LOC100129636 SNORD32B TCF7L2 TRIM40 PHTF1 BCO2 MAGI3 PLAT NELL1 DIP2C LY6G5B MICA FAT4 C6orf15 NOD2 VPS52 GYPC ABHD16A CHMP1A C6orf47 TRIM26
HLA-DPB1 CFB AGPAT1 POLR1HASP FGF14 POLR2M CDC42BPA CPEB3 IL23R OPRD1 VNN2 NR4A3 ZKSCAN8 SDR16C6P OR12D2 HCG18 CENPN HECTD4 RALGAPA1 WDR46 APOM FAM3C TYR CEP43 POU6F2
BRD2 RNF220 CARINH MAPK10 SPATA33 RPS18 MTARC1 CCSER1 HTR3B AGPAT5 MAP4K3 NELFE CHMP4B JARID2 CARMIL1 HYDIN HLA-DOA CLEC16A FTO CLEC19A TENM2 POU5F1 ADARB2 PDZRN4 PTPRO
GABBR1 SLC45A2 MSRA DISP1 CELF2 EHMT2 ZKSCAN8P1 BTN3A1 ZNF165 SLC16A12 CASS4 AFF3 EPB41L1 BTN3A3 SLC17A4 PXK SPON1 LPA CCDC12 MAML3 CNTN5 STEAP1B H3C4 AP4B1 RALY
PHF20 COL11A2 ALOX5AP HLA-DMA ZKSCAN4 SCN10A FAM78B RORA VARS2 FBXO40 SLC2A9 RAB5B DDX25 NKX2-3 CHST8 ACAN KCTD20 CEP128 GTF2H4 AACS TCF19 DDR1 AMT TTL CDKAL1
CACNB2 CSMD1 ZNF276 SYNGAP1 PTPN2 SLC44A5 MOG EPB41L2 CCDC68 ZFP57 PGM1 E2F3 GRIA4 STXBP5L COL27A1 ANKRD29 C8orf34 EIF4G3 FAM107B RASL12 HLA-J CSNK2A2 VEPH1 ASB18 PAFAH1B2
LRP1B CYLD ACO1 FANCA ZBTB46 CMAHP GRM5 CDR2L CLEC2B HLA-DMB KIF16B PRKCH AFG2A SUPV3L1 WSCD2 TNFAIP3 ZDHHC15 SAPCD1 ZSCAN31 ZSCAN12P1 POM121L2 BSN NOP9 MARCHF6 CTC1
BTN1A1 AVEN CACNA1E PADI3 SEL1L ABT1 TRIM27 HMGN4 CTNNBL1 MDC1 MIR3936HG ELSPBP1 HTT CDSN CUX2 SMOC2 ALPK2 TANK PAX5 BNC2 CLECL1 PDGFRL ACYP2 OR12D3 IFNAR1
ATF6B ZMYM2 NR3C2 IL2RA TSPAN18 AOX2P PISD MIA3 NAV2 EDEM2 RXRA LUZP2 CSMD2 STK24 CRCT1 PLXNA2 EXOC2 BPTF LCE5A ATXN2L CNTN4 MYO3B OTOG ZSCAN12 SLC22A5
RPS7P5 BCAR3 CLEC2D LTB4R ADCY4 AP4S1 MYH9 NCOA6 PTPRU PSMB9 SMG6 FKBP15 CNTNAP5 PLG INAVA RABGAP1L OSBPL1A GGT1 HCG22 RBMS1 MECOM CTLA4 TGFBRAP1 ADAMTS7 CDCP1
DEGS2 DAG1 HLA-DPB2 DBNDD1 GXYLT2 PDE4B DNAH6 HORMAD2 ANKRD55 ANK1 KIAA1217 ZNF365 LIN52 KHDRBS2 POLR2A ITPR3 RBFOX1 ANKRD27 DRC4 ROBO2 FAT3 TYRP1 ACAD10 ALDH2 APBA2
ATAT1 GSTO1 ANGPTL6 KCNC4 RAB30 TSPAN8 LOC729987 TRPC4AP ART1 DMWD TCTA PTPRM R3HDM1 NTM ALDH6A1 NCOA2 PBX3 LOC554223 SAMD12 PRKAG2 MCF2L2 DMRT1 BCO1 CTNNA2 STARD9
ARPIN DEPDC5 CENPBD1P CCDC8 MYL2 TMEM116 HLA-G MMEL1 BBOF1 TPCN2 EYA3 MUC22 FRMD4B CNTN6 HLA-F CCR2 HCG27 KSR2 NETO1 GRIK4 BCL2L1 PRRX2 EPS8 CDH13 SCHIP1
ABCG1 ELMOD1 FLJ39080 PPP1R11 RNF39 ULK4 ANXA11 PCM1 HHLA1 IGFBP7 BRAP L3MBTL4 MCTP1 DCC DLGAP1 RGS6 ADGRD1 ZNF516 NRDE2 UVSSA DOCK2 GABRB3 TGFA AKR1B15 WDR72
HEMGN COL5A1 NCAM2 SLC38A10 SDAD1 SDK1 NRXN1 TBC1D22A MAD1L1 UNC13C HMGCR CDH4 KIRREL3 ABCC4 CARS1 SVEP1 SASH1 CHLSN LOC100631378 NTHL1 KCNQ1 NFIA ZNF274 EYA2 SLC7A11
PRKCA PHIP SNX29 FAM174A TMX4 RNF169 CYYR1 DHX16 PRR16 ZNF236 KIAA0319L CNBD1 LOC100506929 MCCD1 ATP13A5 TLE1 TEX36 PRUNE2 DCAKD SGCZ NUP155 SH2B3 NEGR1 ZNF311 FLT3
UNC5D SYNE1 PRKCI CAMK2D ASIC2 SLC22A15 SMAD3 CADM3 CERS6 EIF4E3 ACBD4 SEZ6L2 GALNT13 BIN2 GRIK2 CFAP57 ASCC3 KIAA0319 DCBLD1 CAMK4 VWA5A WDR64 ZNF490 RNPEPL1 CAPN6
IMPG2 VPS37C CTNNA3 TLE4 MAPKAPK5 NKAIN2 CMTM8 VWA3B ACSL6 DPP10 PDHB XXYLT1 LAMP3 MAGI1 CDH23 SBNO2 FAM107A PPP3CA DRD2 APEH AIF1 OR2B3 TDRD9 CMTM7 LINC00229
DUT NXN SLC22A9 SLC44A4 IFI27L1 FAM162B SYT16 ATCAY LOC253573 TRDN PSKH1 RXRB DOCK4 DYM CAPSL CROT VSTM4 STUM FAH SAMD4A PHACTR3 KIF5A AADAT RYR2 ATXN2
HIP1 PTPN11 TRAFD1 LRP11 TPH1 PRELID2 CLSTN2 ACOXL PAPSS2 SGCD HIF1A SACS ARHGAP15 MSH3 ADAMTS14 PCNX2 DDX39B IL2RB SYK RIMS1 SPATS2L SLC24A4 GALNTL6 CAMTA1 FARS2
LAMA4 THSD7A CCDC167 HECW2 ASTN2 ZC3H12C CFAP299 KALRN MACROD2 SPPL3 SLC13A5 NAV3 MGAT1 RPP30 THAP2 FBXL7 PRKN KDM4C BSG ITGA8 LRRC17 SLIT2 KCNB2 TTC39C FHAD1
CREB5 C9orf72 FMO5 HCG26 DOCK9 PRPF40A MTHFD1L SORBS1 CPB2 SQLE LRP8 DLX6-AS1 FRMD4A CD200R1 LHFPL3 GNG4 WRN CYRIB GRIN2B CUBN AKR1C1 EML6 RAP1GDS1 CADPS AKAP6
WDPCP SOHLH2 FRY CACNB4 RSPH6A HAPLN1 NOX4 CFAP44 FOSL2 TNRC6C TSNARE1 ADAM20 SCAF8 PRDX1 ST6GALNAC5 RGS5 TPTE2P1 GLT1D1 WHRN OSBPL6 CCDC88A SLAMF1 PPP2R2B KCNK3 RTL4
SLC14A2 ESF1 PLXNA4 GPM6A IL38 ZNF239 KCNJ6 GLRA3 ADAMTS12 STAT3 ADCY8 BCAT1 MATN2 IP6K3 CREG2 MED27 MYLK4 CCDC33 LRRC20 PELP1 PCSK2 DLG2 LRRC58 PKNOX1 COL6A3
KCNAB1 USP7 CCDC7 SEMA5B TMEM266 TCF4 ENAH NEK11 GALNT2 ADGRL3 FLJ46010 GRAMD1B CRYM ARHGAP44 TRIM24 LPAR3 CETP GRIA1 LRPPRC ST3GAL3 PROM1 PROC SLC17A8 ANKRD44 NEBL
MYBPC1 ABCA3 CNTNAP2 OGDH FAF1 TGFB2 APP RAB10 ZFAND6 PTPRD JAKMIP3 OR2W3 SLC25A21 LRFN5 KCTD16 EVC PIK3C2G ZNF407 RASGRP3 LOC63930 KIF21B GAB1 PARD3B DARS1 CXCL13
SEC23B ARL6IP6 ZSCAN26 MREG DNM3 TPD52 LGI2 BOLA3 SAXO6 TP73 SLC9B2 RASSF8 TRPC6 SLC16A7 TRIM15 PGAP3 SPAG6 PHACTR1 CERS3 OXR1 ANKRD19P ABCG2 ETV6 COL26A1 TMEM272
IGSF23 MALT1 BACH1 ECPAS RALGPS1 KLHL20 CRTAC1 ZFHX3 SORCS3 DYNC1LI1 DNAH8 CA12 KATNAL2 ANO2 JAZF1 NEDD9 BRINP2 SOX5 GRB2 CIT CYB5R4 GDA IL1R1 OTUD3 WWTR1
RYR3 HSPA8 DNAAF2 KYNU CERKL NXPH2 TAF1A ANO4 RGS7 REXO6P LARGE1 GABRA5 POU2F1 PDE5A CELSR2 MED12L TRAF6 TMEM117 PRDM6 ABCA1 BARD1 ARID1B FAM120B TNFSF15 TRIO
DDX31 ACER1 KCNH7 MCC FETUB DIRAS2 HABP2 CCNY TAFA1 RERE FMN1 CDKN2B WDR41 NFATC2 PPP1R1C ACBD3 PCMTD1 SLC35F4 SLCO1B1 SLC41A1 PLA2R1 OR2H1 SLC6A4 USP4 EBF3
IL12RB2 SYN3 ZMIZ1 PTPRG MIPEPP3 GSDME EPHA5 NELL2 PDS5B B4GALT4 LOC100507175 P4HA2 SULF1 CLCA1 PTPN14 CNOT7 CNPY4 ZFHX4 FAM135B NOA1 CCDC126 ZGPAT RAPGEF4 GCKR PSMD14
COL4A2 MYO18A GPC6 SFRP2 SMARCE1 GRM6 HGD PCDH7 RHOBTB3 ZEB1 OR9Q1 COTL1 TRAIP KCNMB2 AARD OSBPL8 CADPS2 SMAD9 CCDC6 TRANK1 FGGY LOC100506869 CRHR1 JPH1 GPR158
TM9SF2 GRM3 CHST4 POFUT3 PDK1 HYCC1 CYFIP1 EFCAB11 TPTE2 LHFPL6 MYH11 SLC4A4 GULP1 NPR3 SPOCK3 KLF12 NCOA1 TASP1 TMEM273 NPAT PARD3 GRM7 CORO1C TEC INTS12
UBE3D ORC5 GBF1 SMYD3 STAU2 NCAPD3 PDE8A ACTR3C ABLIM1 IFIH1 NALF1 KCNN2 ZC3HC1 CD53 ADGRB3 SKINT1L SEC16A PCCA KIF6 LMNA OSBPL3 RBMS3 COL24A1 PPP1R14C NFAT5
BCR RAB8B PON1 ATXN1 ZNF124 NPHP3-AS1 GFRAL SCN9A DENND1A NRM RAPH1 CCN4 LRRC74A BEND3 ESRRG DTD1 YAF2 SIAE MAGI2 ATXN7 RNF150 ASXL3 GM2A CALD1 PDLIM5
HDAC9 KIF26B SLC7A6 CUX1 OSBPL10 TMEM217 IGF2BP2 MARCHF1 PLCB1 ARL15 SPTLC2 CD69 STRN CPB1 MRPS6 PPHLN1 ZCCHC17 BLTP3A SLC36A1 PIRT ITPKB MAPT ERBB4 PRKG1 FARP2
EP400P1 FYCO1 ZBTB44 PALLD STAT4 MTHFD2 MAN2A1 DQX1 MIR9-2HG DIS3L2 PITPNC1 SOD2 ARHGEF26 CCDC148 ARHGEF3 SFTA2 KRT222 VIPR2 LRRC36 ROBO1 COLEC12 KLHL3 COL16A1 GRID2 DAAM1
PAPPA IRF5 GDI2 PPP2R5E HIVEP1 TMEM132D CDH2 M1AP AKR1C3 TP53BP2 TAFA2 APBB2 C21orf91 MCM8 EYS ZNF385D CASTOR3P SLC22A23 FBXO38 AGBL4 KCNIP4 ANKS1A COL13A1 ACTN4 MIR137HG
CDH19 LRP5L SLC24A3 ADGRF5 LOC100506354 PLEKHA1 CHRNA5 LYPD6 LOC285626 ADAMTSL1 CD101 SGCG XKR4 PYGB SUFU PIAS2 DERL1 SLC35D4 SALL4 LRRC4C ADGRV1 BACH2 FREM1 GPC5 LOC643542
RNASET2 ADAMTS16 MTA3 LOC283440 CKMT2 ABCA10 PDE9A NPC1 ENOSF1 HPSE2 SORCS1 HDLBP MFSD11 GRIK1 ANKFY1 SP140 PACSIN2 TBC1D30 ST7 IFFO2 DLGAP5 FLVCR2 KCNK1 SCN3A AKAP10
CASZ1 LOC100287010 STAG3 IGF2R ZC4H2 CDYL DNAH12 MPRIP WNT3 TTC1 HAT1 NPTN CSF2RB SHANK2 MTMR3 RBBP9 DSCAML1 SCAI BMPR1A TUSC1 WARS1 UCHL1 POLE4 ZFAT DMTF1
TLR5 GNA14 FARP1 CNTRL SDCCAG8 REEP3 LOC100506207 ZBTB20 ANKLE2 PLCXD2 CREM FHIT SEC24D NHEJ1 FHOD3 FEM1C AGBL1 LOC284294 FRAS1 IMMP2L RAD54L MDGA2 SLC39A11 GRID1 ELAPOR2
HAPLN3 NRCAM ELMO1 COL5A2 MAML2 LACC1 HLX CHRNA7 DCLK1 UBE2W SYT6 HMCN2 R3HCC1L LOC100507462 ANKS1B DDX56 THRB LMO7 CRACR2A CASR PPP1R1A ABLIM3 TMED4 KCNMA1 SLC44A1
MYO18B TDP1 GNG2 SMYD4 SPAG17 HS3ST2 BATF LOC100506908 FBLN1 ACTN3 HDAC4 ATP6V0A4 DMGDH GUCY1A2 KANSL1 ARHGAP8 CDH7 SCD5 PLXND1 LOC440173 CALM1 ANKH NOTCH2 MFGE8 CRISPLD2
PATL2 PRICKLE1 ZPLD1 SHPRH ESRRB RIT2 ALDH18A1 NDFIP2 DOK5 ZNF547 ARHGAP25 PCLO HRH1 MTUS1 TAFA4 ANK3 ARHGAP18 IP6K1 PMPCA MAN1A1 PLCE1 PHYHIP DGKI PABPC4 FZD6
LAMA2 CASC15 GALM NIBAN2 SPDYA RAB27A SCML4 ADAMTS19 ZNF322 HYCC2 PTPRE CLYBL NCOA7 SUN1 GALNT10 CHL1 GRHL2 MROH2B MAPKAP1 DCPS ARHGEF19 TSPAN9 PSEN1 SULT1E1 AP3S2
PLPP7 ADAM9 TMEM131 STK32B MYO5B SHISAL1 XKR6 NEO1 SUMF1 CADM2 METTL24 POLR2B DGLUCY SLC8A1 DLC1 ZNF804B LOC100132891 ZW10 KANK1 FGF12 ANK2 LOC283914 DIAPH3 HIVEP3 CHODL
DAP SPG7 FAM114A1 C1orf21 PRLR SOCS6 KLK4 CCDC85A CD59 SETBP1 RORB GRXCR1 ITPRID1 CHN2 CD302 NRP1 MTFR2 RCN1 EPHA6 MAP3K5 STK32C ATP6V0D1 TET2 KHDC1 MACROD1
KRT2 CALN1 PSMD1 AP4E1 STX16-NPEPL1 TENT4B HBD CRPPA MYLK FBXO22 ROR2 FSIP2 ERBIN TRPM3 RNF123 ADAMTS18 GARNL3 INPP4B GBE1 PLEKHM1 IFNGR1 C11orf58 STAC LAMB4 JPH2
KLHDC1 PHGDH SMIM23 CLEC3A OSBP KDM3B NME1 TLX1NB PRDM16 ZNF664-FAM101A SESTD1 MUC21 ZFP41 LOC100506272 ZHX2 PTPRJ RBPMS GLIPR2 CALB2 SEZ6L HGF SLA NUDC SEMA3C PAG1
SLC25A13 AK5 RGS3 LOC647323 EGF EXT1 TOLLIP CAPZB RXFP2 HS3ST4 MIPEP FOXO3 SPAM1 UGP2 ZNF331 MMP16 TRPS1 APOB DUSP16 LSAMP INSC RPTOR MKRN2 ACTL8 POLR2L
UGT2A1 MAPT-AS1 TTC6 PPARGC1A DNAJC11 CDK14 RAB3C CPA5 BPIFB4 SLC22A3 CDH18 LARS2 KCNB1 ATP10A CPPED1 TTC38 COL4A1 VTI1A PRDM4 CAVIN1 LOC343052 CFLAR FLI1 ATF3 PDE3A
POMGNT1 ABTB3 GABRB1 SH2D4A NCAPH MTCL1 SNX9 AUTS2 DSCAM GLIS3 ARV1 DISP3 NAALAD2 ADAM12 TTLL7 KIFAP3 THSD4 AJAP1 SYT7 RPS20 ZDHHC2 LPP KATNB1 STX18 ACSBG2
CDK2 GALNT15 CTSH VAV2 EXT2 LOC100506014 ARHGAP20 NSF DMD LOC100505498 ZFP14 XRN2 ZNF609 TMEM108 SSH2 MELTF DGKD OR52E6 PLXNC1 ALX4 SCEL PRKCE MAP2 FAM135A NALCN
ARHGAP26 MOGS BEND5 CCDC69 HELQ TEX41 DOP1B ANKRD52 KCTD8 POU2F3 WFDC1 ATP9B RGS13 CFAP61 MYO9A ZSCAN23 NPY1R FBXL21P BRD3 RUFY3 ENPP6 SACM1L EIF2B3 AGT CENPO
NR5A2 CDCA7 PALM2AKAP2 ERC1 ZPBP2 CHST10 KLHL2 FKBP5 CLPTM1L KCNH8 PALD1 ADAMTS2 CDH9 CACNA1C GPR75-ASB3 CPNE4 WASF3 TMPRSS5 EPB41L4B NCKAP5 CCHCR1 ZMYM4 ARHGAP27 CHD2 COL4A3
HAUS8 SSBP3 EMC8 PCDH9 MAST4 SFPQ SLC7A1 DPY19L1P1 KCNQ3 NLGN1 SV2C USO1 OTUB1 PRMT3 TSPAN11 PLD5 SH3PXD2B KDM1B CSN1S2BP ENPP2 SLC25A15 NMNAT2 TBX19 MASTL LINC03033
SERINC2 FRYL DNAH17 FGF17 HK1 KLRG1 PARP1 ABCB11 WASF1 LAPTM5 ENOX1 STX8 RNF8 SLC25A24 IQCF3 SERPINB10 THADA LOC100507205 FBF1 CLCN7 CUL2 SLIT3 SLC35F1 STAM FBXL5
CDC45 MPPED2 ABCC8 REM2 HIBCH HS1BP3 PID1 DTNA ZNF536 CDC16 ADK NAAA CMYA5 DMC1 SH3BP4 SMIM43 CHEK2 GRB10 GRIK3 CRYBG1 PTK2 ZNF221 VCAN BTBD9 CD109
TMPRSS2 SMTNL2 CDYL2 DUSP14 BLM CYRIA PPFIBP2 PEBP4 RIMBP2 PFKFB3 ANKRD26P3 POLR3F TCHHL1 TNKS DCDC2 HAO1 PLA2G4E CASP7 SOX6 SRBD1 LOC100379224 CYP19A1 TMEM87B TMEM87A AK4
PLEKHG1 CTNS DELEC1 CFAP46 C12orf56 OPCML NUBP1 ATOSA ARFRP1 SLC22A4 PRH1-PRR4 RANBP17 USP3

Link: http://jjwanglab.org/gwasdb/gwasdb2/gwasdb2/go_trait/HP:0000118
